# HOXA11 human tf ARCHS4 coexpression

Organism: Homo sapiens
Source: Enrichr library ARCHS4 TFs Coexp
Set type: genes whose expression correlates most with the named gene across public RNA-seq samples
Resource: http://amp.pharm.mssm.edu/archs4

Genes (299):
AC005943.2, ACKR4, ACTN4, ADAM33, ADAMTS1, ADAMTS2, ADGRA2, ADRA2C, ADRM1, AHCY, AK2, AKT1S1, AL589743.1, ALDH1L2, ALYREF, ANKRD52, ANTXR1, ARHGDIA, ATAD3A, ATF4, AURKAIP1, B4GALT2, BAG2, BCOR, BOLA2B,
BOP1, BRD2, C1QBP, CAPN15, CARM1, CAVIN1, CCDC86, CCT5P2, CD248, CDC25A, CDC37, CDC42EP1, CDK16, CDKN2A, CDKN2C, CDT1, CEMIP, CHCHD10, CHERP, CILP2, CITED2, CKAP4, CLUH, COL12A1, COL16A1,
COL1A1, COL5A1, COL6A1, COL6A2, CPZ, CREB3L1, CRIM1, CRTAP, CSNK1E, DAZAP1, DDR2, DDX54, DHX37, DKK1, DUS1L, DVL1, EBNA1BP2, ECI1, EEF2, EHD2, EIF3B, EIF4G1, EIF5A, EMD, FBLN2,
FBLN5, FBN1, FBXL19, FKBP10, FOXC1, FOXD1, FRMD6, FSTL1, GADD45GIP1, GANAB, GAS1, GCN1, GEMIN4, GFER, GTF3C1, H2AX, HASPIN, HDGF, HDLBP, HES4, HGH1, HMX1, HNRNPL, HNRNPUL1, HOXA10,
HOXA13, HOXA4, HOXA5, HOXA9, HOXB6, HOXB9, HOXC10, HOXC11, HOXC13, HOXC4, HOXC9, HOXD10, HOXD11, HOXD13, HOXD9, ICMT, INO80E, IPO4, IRAK1, IRF2BP1, IRS4, JMJD8, JTB, KDELR1, KDELR3,
KDM5C, KHSRP, KIF7, KIRREL1, KLHL15, KRT18P14, LAMB2, LAMC1, LAYN, LINC02693, LMNB2, LOXL2, LRFN4, LRIT3, LRP3, LRRC45, MACROD1, MAZ, MBD3, MCM2, MESP2, MKX, MMP2, MNX1, MRC2,
MRGPRF, MRPL12, MRPS2, MRPS34, MTA1, MTHFD1L, MXRA5, MXRA8, MYBBP1A, MYLK, MYO1C, NAA10, NDUFB10, NELFB, NID1, NKX2-4, NKX2-5, NLE1, NME2, NOC2L, NPAS1, NRARP, NT5C3B, OR7E14P, OSR2,
OXTR, P3H3, PAMR1, PARVA, PCOLCE, PDGFRB, PES1, PGAM5, PHB1, PHB2, PIP5K1A, PKN3, PLCD3, PLOD1, POFUT1, POLR3H, PPAN, PPIC, PPP1R14B, PPP5C, PRDM13, PRELID1, PRPF19, PSG5, PTBP1,
PTK7, PUSL1, RABL6, RAC3, RANBP1, RBM42, RCC1, RCN3, RECK, RNASEH2C, RNF126, RNF40, RP11-230C9.1, RP11-318K12.3, RP11-425L10.1, RP11-96L14.7, RP5-864K19.6, RP6-24A23.6, RPL29, RPL7A, RPS17, RPS2, RPS8, SCARF2, SCYL1,
SELENOM, SENP3, SERPINH1, SESN2, SETD1A, SF3A2, SH3PXD2A, SHMT2, SIGMAR1, SIX1, SIX2, SKI, SLC1A5, SLC25A10, SLC4A2, SLC7A1, SNAPC4, SNRPA, SNRPB, SRCAP, SRM, SSRP1, STC2, STRN4, STUB1,
SULF1, SYDE1, SZRD1, TAOK2, TBX15, TBX3, TBX5, TCOF1, TEAD1, TEX36, TFDP1, THBS1, THBS2, THOP1, TLX1, TMEM201, TMEM250, TMUB1, TOMM40, TRAM2, TRAP1, TRIP6, TRNP1, TTLL12, TWIST2,
TXNP1, U2AF2, UBE2M, UBE2S, UBE2SP1, UBE2SP2, UBE3C, URB2, USP53, VARS1, VASN, VEGFC, WDR5, WNT5A, YBX1, ZMYND19, ZNF282, ZNF3, ZNF503, ZNF598, ZNF703, ZNF768, ZNF777, ZNF787
